# tfiia

Organism: Homo sapiens
Source: Harmonizome dataset GeneRIF Biological Term Annotations
Set type: biological term
Association: gene-biological term associations from literature-supported statements describing functions of genes
Measurement: association by literature curation

Genes (10):
- ATF4 (activating transcription factor 4)
- BGLAP (bone gamma-carboxyglutamate protein)
- GTF2A1 (general transcription factor IIA subunit 1)
- GTF2A1L (general transcription factor IIA subunit 1 like)
- RUNX2 (RUNX family transcription factor 2)
- SUPT16H (SPT16 homolog, facilitates chromatin remodeling subunit)
- TAF4 (TATA-box binding protein associated factor 4)
- TAF4B (TATA-box binding protein associated factor 4b)
- TASP1 (taspase 1)
- TBP (TATA-box binding protein)
